# meiotic strand invasion involved in reciprocal meiotic recombination

Organism: Candida albicans SC5314
Source: Gene Ontology annotations
Aspect: biological process
Evidence codes: IBA biological aspect of ancestor; IEA electronic annotation

The cell cycle process in which double strand breaks are formed and repaired through a double Holliday junction intermediate resulting in meiotic recombination. Meiotic recombination is the cell cycle process in which double strand breaks are formed and repaired through a double Holliday junction intermediate.

Genes annotated directly (2):
- DLH1 (recombinase): acts upstream of or within, IEA
- CAALFM_C406150CA (uncharacterized protein): involved in, IBA

Identifier: GO:0010774
Parent terms: is a meiotic strand invasion; part of reciprocal meiotic recombination
